myofascial pain syndrome
Homo sapiens, Harmonizome dataset GWASdb SNP-Disease Associations

Link: http://jjwanglab.org/gwasdb/gwasdb2/gwasdb2/go_trait/DOID:431
Set type: disease
Association: gene-disease associations by manual GWAS curation
Measurement: genetic association by data aggregation from genome-wide association and other genetic association studies

Genes (17):
TSPAN9 MRC2 APOL3 PCSK5 SLC24A4 ZNF618 ULK4 RHPN2 THRB FRMD4A LOC100506274 OXR1 N4BP1 CCDC81 EXT2 FSTL4 APP
